Organism: Schizosaccharomyces pombe
Source: Gene Ontology annotations
Aspect: biological process
Evidence codes: IEA electronic annotation

Genes annotated directly (1):
- ctl1: involved in, IEA

GO term: choline transport
The directed movement of choline into, out of or within a cell, or between cells, by means of some agent such as a transporter or pore. Choline (2-hydroxyethyltrimethylammonium) is an amino alcohol that occurs widely in living organisms as a constituent of certain types of phospholipids and in the neurotransmitter acetylcholine.
Identifier: GO:0015871
Parent terms: is a nitrogen compound transport
